Disease: spermatogenic failure 30
Species: Rattus norvegicus
Database: Alliance of Genome Resources disease annotations
Description: A spermatogenic failure characterized by nonobstructive azoospermia or cryptozoospermia that has material basis in homozygous or compound heterozygous mutation in the TDRD9 gene on chromosome 14q32.33.
Identifier: DOID:0111913
Synonyms: SPGF30; TDRD9-RELATED CONDITION
Parent terms: is a autosomal recessive disease; is a spermatogenic failure
Evidence codes: IEA electronic annotation

Associated genes (1):
- Tdrd9 (tudor domain containing 9): implicated via orthology, IEA based on TDRD9 (Hsa)
